Organism: Homo sapiens
Source: miEAA, miRPathDB GO Biological process mature

microRNAs (1):
- hsa-miR-185-5p

microRNA set: regulation of sequestering of calcium ion
